myoglobinuria
Mus musculus, Mouse Genome Informatics, Mammalian Phenotype annotations of single-gene genotypes

presence of myoglobin in the urine

Identifier: MP:0006034
Synonyms: increased urine myoglobin level
Parent terms: is a increased urine protein level

Genes whose perturbation gives this phenotype (1):
- Pygm (muscle glycogen phosphorylase): Pygm<tm1.1Adru>/Pygm<tm1.1Adru> PMID:22730558
